GO term: carnitine O-octanoyltransferase activity
Species: Mus musculus
Database: Gene Ontology annotations
Description: Catalysis of the reaction: (R)-carnitine + octanoyl-CoA = CoA + O-octanoyl-(R)-carnitine.
Identifier: GO:0008458
Parent terms: is a carnitine O-acyltransferase activity
Aspect: molecular function
Evidence codes: IBA biological aspect of ancestor; IDA direct assay; IEA electronic annotation; ISO sequence orthology; ISS sequence or structural similarity

Genes annotated directly (3):
- Cpt2 (carnitine palmitoyltransferase 2): enables, ISS; IEA; ISO
- Crat (carnitine acetyltransferase): enables, IEA; ISS; ISO
- Crot (carnitine O-octanoyltransferase): enables, IDA PMID:15492013; IDA PMID:6436243; IEA; IBA; 1 more
